tRNA (guanosine(9)-N1)-methyltransferase activity
Xenopus tropicalis, Gene Ontology annotations

Catalysis of the reaction: guanosine9 in tRNA + S-adenosyl-L-methionine = H+ + N1-methylguanosine9 in tRNA + S-adenosyl-L-homocysteine.

Identifier: GO:0052905
Synonyms: tRNA (guanine(9)-N(1))-methyltransferase activity; tRNA (guanosine(9)-N(1))-methyltransferase activity; tRNA (guanosine(9)-N1-)-methyltransferase activity
Parent terms: is a tRNA (guanine) methyltransferase activity
Aspect: molecular function
Evidence codes: IEA electronic annotation

Genes annotated directly (3):
- trmt10a (tRNA methyltransferase 10A): enables, IEA
- trmt10b (tRNA methyltransferase 10B): enables, IEA
- trmt10c (tRNA methyltransferase 10C, mitochondrial RNase P subunit): enables, IEA
